L-serine transport
Canis lupus familiaris, Gene Ontology annotations

The directed movement of L-serine, the L-enantiomer of 2-amino-3-hydroxypropanoic acid, into, out of or within a cell, or between cells, by means of some agent such as a transporter or pore.

Identifier: GO:0015825
Parent terms: is a L-amino acid transport; is a serine transport
Child terms with annotated genes: L-serine import across plasma membrane (1)
Aspect: biological process
Evidence codes: IBA biological aspect of ancestor; IEA electronic annotation

Genes annotated directly (3):
- SFXN1 (sideroflexin 1): involved in, IEA
- SFXN3 (sideroflexin 3): involved in, IEA
- SLC1A4 (solute carrier family 1 member 4): involved in, IBA; IEA
